Organism: Homo sapiens
Source: Probes & Drugs

Targets (4):
- JAK2 (Janus kinase 2): covalent
- JAK1 (Janus kinase 1): covalent; biochemical pActivity 5.72
- JAK3 (Janus kinase 3): covalent; biochemical pActivity 6.86
- TYK2 (tyrosine kinase 2): covalent

Compound: PD135196
